GO term: integrin alphav-beta6 complex
Species: Rattus norvegicus
Database: Gene Ontology annotations
Description: An integrin complex that comprises one alphav subunit and one beta6 subunit.
Identifier: GO:0034685
Synonyms: alphav-beta6 integrin complex
Parent terms: is a integrin complex
Aspect: cellular component
Evidence codes: IBA biological aspect of ancestor; IEA electronic annotation; ISO sequence orthology; ISS sequence or structural similarity

Genes annotated directly (2):
- Itgb6 (integrin subunit beta 6): part of, ISS; IBA; IEA; ISO
- Itgav (integrin subunit alpha V): part of, IEA; ISO
